GO term: canonical glycolysis
Species: Macaca mulatta
Database: Gene Ontology annotations
Description: The glycolytic process that begins with the conversion of glucose to glucose-6-phosphate by glucokinase activity. Glycolytic processes are the chemical reactions and pathways resulting in the breakdown of a carbohydrate into pyruvate, with the concomitant production of a small amount of ATP.
Identifier: GO:0061621
Parent terms: is a glucose catabolic process; is a glycolytic process through glucose-6-phosphate
Aspect: biological process
Evidence codes: IEA electronic annotation

Genes annotated directly: involved in, IEA (8):
ALDOA, ENO3, GAPDH, HK1, HK2, PFKM, PGAM2, TPI1
